microRNA set: GO0005005 transmembrane ephrin receptor activity
Species: Mus musculus
Database: miEAA, miRWalk GO mature

microRNAs (6):
mmu-let-7b-5p, mmu-miR-149-5p, mmu-miR-181a-5p, mmu-miR-26a-5p, mmu-miR-30e-5p, mmu-miR-541-5p
